# Pyle disease ORPHA:3005

Organism: Homo sapiens
Source: Enrichr library Orphanet Augmented 2021
Set type: genes associated with a disease
Resource: http://www.orphadata.org/

Genes (101):
- A2M (alpha-2-macroglobulin)
- ABCA8 (ATP binding cassette subfamily A member 8)
- ABI3BP (ABI family member 3 binding protein)
- ACTA2 (actin alpha 2, smooth muscle)
- ADAM33 (ADAM metallopeptidase domain 33)
- ADAMTS2 (ADAM metallopeptidase with thrombospondin type 1 motif 2)
- ADAMTS5 (ADAM metallopeptidase with thrombospondin type 1 motif 5)
- ADGRL4 (adhesion G protein-coupled receptor L4)
- AGTR1 (angiotensin II receptor type 1)
- ANGPTL1 (angiopoietin like 1)
- ANGPTL2 (angiopoietin like 2)
- AQP1 (aquaporin 1 (Colton blood group))
- ASPN (asporin)
- BGN (biglycan)
- BOC (BOC cell adhesion associated, oncogene regulated)
- C1QTNF5 (C1q and TNF related 5)
- C1QTNF7 (C1q and TNF related 7)
- C1R (complement C1r)
- C1S (complement C1s)
- CCDC80 (coiled-coil domain containing 80)
- CCN4 (cellular communication network factor 4)
- CDH11 (cadherin 11)
- CILP (cartilage intermediate layer protein)
- COL14A1 (collagen type XIV alpha 1 chain)
- COL15A1 (collagen type XV alpha 1 chain)
- COL1A1 (collagen type I alpha 1 chain)
- COL1A2 (collagen type I alpha 2 chain)
- COL3A1 (collagen type III alpha 1 chain)
- COL6A3 (collagen type VI alpha 3 chain)
- CRYAB (crystallin alpha B)
- CXCL12 (C-X-C motif chemokine ligand 12)
- DCN (decorin)
- DDR2 (discoidin domain receptor tyrosine kinase 2)
- DPT (dermatopontin)
- ECM2 (extracellular matrix protein 2)
- EDNRA (endothelin receptor type A)
- ELN (elastin)
- FAM13C (family with sequence similarity 13 member C)
- FAP (fibroblast activation protein alpha)
- FBN1 (fibrillin 1)
- FGF10 (fibroblast growth factor 10)
- FGF7 (fibroblast growth factor 7)
- FHL5 (four and a half LIM domains 5)
- FIBIN (fin bud initiation factor homolog)
- FMO2 (flavin containing dimethylaniline monoxygenase 2)
- FMOD (fibromodulin)
- FNDC1 (fibronectin type III domain containing 1)
- FOXS1 (forkhead box S1)
- GALNT15 (polypeptide N-acetylgalactosaminyltransferase 15)
- HSPB2 (heat shock protein family B (small) member 2)
- HSPB6 (heat shock protein family B (small) member 6)
- HSPB7 (heat shock protein family B (small) member 7)
- IGFBP5 (insulin like growth factor binding protein 5)
- IL33 (interleukin 33)
- ISLR (immunoglobulin superfamily containing leucine rich repeat)
- ITGA11 (integrin subunit alpha 11)
- ITGBL1 (integrin subunit beta like 1)
- ITIH5 (inter-alpha-trypsin inhibitor heavy chain 5)
- JAM2 (junctional adhesion molecule 2)
- KCNJ8 (potassium inwardly rectifying channel subfamily J member 8)
- LAMA2 (laminin subunit alpha 2)
- LAMA4 (laminin subunit alpha 4)
- LHFPL6 (LHFPL tetraspan subfamily member 6)
- LMCD1 (LIM and cysteine rich domains 1)
- LMOD1 (leiomodin 1)
- LUM (lumican)
- MEDAG (mesenteric estrogen dependent adipogenesis)
- MEOX2 (mesenchyme homeobox 2)
- MFAP4 (microfibril associated protein 4)
- MFAP5 (microfibril associated protein 5)
- MGP (matrix Gla protein)
- MMP2 (matrix metallopeptidase 2)
- MXRA5 (matrix remodeling associated 5)
- MYOC (myocilin)
- OGN (osteoglycin)
- OLFML1 (olfactomedin like 1)
- OLFML2B (olfactomedin like 2B)
- OMD (osteomodulin)
- PDGFRA (platelet derived growth factor receptor alpha)
- PDGFRB (platelet derived growth factor receptor beta)
- PDLIM3 (PDZ and LIM domain 3)
- PLSCR4 (phospholipid scramblase 4)
- PODN (podocan)
- POSTN (periostin)
- PRELP (proline and arginine rich end leucine rich repeat protein)
- PRRX1 (paired related homeobox 1)
- RSPO3 (R-spondin 3)
- SFRP4 (secreted frizzled related protein 4)
- SGCD (sarcoglycan delta)
- SLIT3 (slit guidance ligand 3)
- SMOC2 (SPARC related modular calcium binding 2)
- SPARC (secreted protein acidic and cysteine rich)
- SPARCL1 (SPARC like 1)
- SSC5D (scavenger receptor cysteine rich family member with 5 domains)
- SSPN (sarcospan)
- SULF1 (sulfatase 1)
- SYNPO2 (synaptopodin 2)
- THBS2 (thrombospondin 2)
- TNS1 (tensin 1)
- VCAM1 (vascular cell adhesion molecule 1)
- VSTM4 (V-set and transmembrane domain containing 4)
